Set: ISWI-type complex (GO:0031010)
Species: Drosophila melanogaster
Database: FlyEnrichr library GO Cellular Component 2018
Set type: genes annotated to a Gene Ontology cellular component

Genes (12):
Acf, Caf1-55, CG33695, CG8677, Chrac-14, Chrac-16, CtBP, E(bx), Iswi, Nurf-38, Top2, tou
